Organism: Homo sapiens
Source: GeneSigDB
Tissue: Immune
Study organism: Human
Platform: N/A
Source paper: PMID 20460173, ImmPortCytokineReceptors1

Genes (303):
TNFRSF19, SORT1, VDR, NRP1, TNFRSF10C, CALCR, PTH2R, IL33R, NR2F2, CXCR2, CCR6, PTGDR2, PTGER4, MTNR1B, NPR1, GHSR, FLT4, ANGPTL1, ESRRB, SDC2, MC4R, LGR6, ROBO2, NR0B2, SCTR,
FGFR1, GALR2, ANGPTL3, AGTR1, IL4R, IL2RB, HTR3D, MCHR1, TEK, NR5A2, CCR8, MC3R, C5AR2, IFNAR2, ADRB1, ACKR3, RXFP2, BMPR1A, RXFP1, IL20RA, NPR3, LTB4R, TNFRSF10B, RARB, OPRD1,
GNRHR, PTH1R, NR3C1, MPL, TNFRSF18, IL17RD, PLXNA2, IL10RA, IL2RG, NR0B1, PTGER3, HNF4G, PRLR, CSF2RB, ESR1, ACVR2B, PGRMC2, NR2C1, TGFBR1, TGFBR2, NR2E3, OXTR, ACVR1C, FPR2, TNFRSF4,
ROBO3, CRHR2, CCR3, PRLHR, GALR3, PLXNA1, ESR2, IL18RAP, PLXNA3, PLXNB1, NR1H4, CRLF1, AVPR1B, GLP1R, EDNRB, OGFR, GCGR, TNFRSF21, CCR4, NR2F6, OPRK1, TNFRSF13C, ADIPOR2, IL18R1, RXFP3,
BRD8, EGFR, PLXNA4, IL5RA, IL13RA1, PLXNB2, IL1RAP, FSHR, AVPR1A, CSF3R, CCR1, LTBR, ANGPTL6, IL20RB, ENG, PPARD, CRLF2, FLT3, NR5A1, FLT1, TACR1, NR6A1, PTGDR, CXCR5, SSTR2,
TNFRSF10D, RARG, GPER1, RORB, MLNR, IL12RB2, AR, RORC, TIE1, IL1R1, TNFRSF6B, ROBO1, OPRM1, THRB, FGFR4, CYSLTR2, IL6R, CXCR3, IL2RA, ANGPTL2, HTR3C, ADIPOR1, GHR, CCRL2, AVPR2,
C3AR1, NMBR, SDC4, CNTFR, HTR3E, AMHR2, LEPR, RXRA, IL17RB, IGF1R, KDR, HTR3A, IL9R, TNFRSF17, GHRHR, TNFRSF1A, IL1R2, ANGPTL4, IGF2R, IL13RA2, TSHR, IFNLR1, AGTR2, EDNRA, ACVR2A,
S1PR2, NR1H2, TUBB3, TNFRSF14, TNFRSF11A, NR2F1, CALCRL, CCR7, XCR1, IL31RA, ADRB2, IFNGR2, BMPR1B, IL22RA1, CMKLR1, CX3CR1, ADCYAP1R1, PTGFR, FGFRL1, TNFRSF1B, IL7R, TNFRSF9, IFNGR1, LGR4, IFNAR1,
MCHR2, S1PR1, CCR10, CD40, HNF4A, TNFRSF8, TNFRSF10A, PLXNC1, BMPR2, NR1H3, IL11RA, ACKR2, IL15RA, ACKR4, NR2C2, RXRB, PPARG, CRHR1, CRLF3, ACVRL1, RARA, IL10RB, IL23R, PTAFR, MTNR1A,
MC2R, LGR5, SDC1, TRHR, RORA, HTR3B, TNFRSF25, ANGPT4, GPR17, NR1I3, GIPR, ANGPT1, CCR5, ESRRG, NR3C2, GLP2R, NR4A3, NRP2, ACKR1, NR1D1, CXCR6, SSTR1, PLAUR, PTGDS, OPRL1,
CXCR1, IL3RA, CSF1R, NR1I2, PTGER2, NR4A1, IL21R, PLXNB3, IL36R, INSR, CXCR4, NR4A2, PGR, GPR33, IL12RB1, ESRRA, OSMR, NGFR, IL17RE, IL17RA, SSTR5, LIFR, THRA, RXRG, IL22RA2,
FGFR3, PTGER1, EPOR, FPR1, NR1D2, IL27RA, NR2E1, TGFBR3, FGFR2, SDC3, PPARA, CSF2RA, TNFRSF13B, IL17RC, PLXND1, ACVR1B, VIPR2, CCR9, MET, TNFRSF12A, GPR32, VIPR1, C5AR1, LHCGR, LTB4R2,
CYSLTR1, CRIM1, APLNR

Signature: Immune_Kong10_308genes_ImmPort_CytokineReceptors
ImmPort genelist of cytokine receptors 40504
